Organism: Homo sapiens
Source: GenCC gene-disease validity submissions

Genes (1):
- SLC1A1 (solute carrier family 1 member 1): limited (autosomal recessive, Ambry Genetics); limited (autosomal recessive, ClinGen) PMID:1280334 PMID:9233792; strong (autosomal recessive, Labcorp Genetics (formerly Invitae)) PMID:9233792 PMID:21123949; moderate (autosomal recessive, PanelApp Australia) PMID:21123949; 1 more

Disease: dicarboxylic aminoaciduria
Identifier: MONDO:0009110
